microRNA set: circ 0001721
Species: Homo sapiens
Database: miEAA, NPInter mature

microRNAs (2):
hsa-miR-569 hsa-miR-599
